# VANTICTUMAB

Organism: Homo sapiens
Source: Harmonizome dataset DGIdb Drug Targets 2026
Set type: drug
Association: protein-drug associations by data aggregation and curation
Measurement: association by data aggregation

Genes (7):
FZD2 FZD5 FZD8 FZD1 FZD7 APC CTNNB1

Link: https://dgidb.org/results?searchType=drug&searchTerms=VANTICTUMAB
